Cell type: Naive CD4 T cell, Breast, Breast Cancer
Species: Homo sapiens
Database: CellMarker 2.0
Papers: Single-cell RNA sequencing reveals cell heterogeneity and transcriptome profile of breast cancer lymph node metastasis. Oncogenesis 2021 (PMID 34611125)
Tissue: Breast
Condition: Breast Cancer

Marker genes (3):
- CD3D (CD3 delta subunit of T-cell receptor complex): experiment (PMID 34611125)
- CCR7 (C-C motif chemokine receptor 7): experiment (PMID 34611125)
- CD3G (CD3 gamma subunit of T-cell receptor complex): experiment (PMID 34611125)
